Set: PMC3290818 F1
Species: Homo sapiens
Database: Enrichr library PFOCR Pathways 2023
Study: PMC3290818
Set type: genes read from a pathway figure of a published paper
Resource: https://pfocr.wikipathways.org/

Genes (9):
TLR4, TLR3, TRAF6, TAB2, MYD88, IRF3, TRAF3, TIRAP, IRAK4
